# Diabetic Nephropathies

Organism: Homo sapiens
Source: Comparative Toxicogenomics Database

Marker or mechanism genes (42):
- A: PMID 37769864
- ACE (angiotensin I converting enzyme): PMID 10099885, 10857950, 23733546, 28468961, 7909524
- ACE2 (angiotensin converting enzyme 2): PMID 12623933, 17600118, 20844835
- ADIPOQ (adiponectin, C1Q and collagen domain containing): PMID 17942768
- ALPK1 (alpha kinase 1): PMID 27542954
- AOC3 (amine oxidase copper containing 3): PMID 14977883
- AXL (AXL receptor tyrosine kinase): PMID 12644472
- CCL2 (C-C motif chemokine ligand 2): PMID 16374426
- CDKN1A (cyclin dependent kinase inhibitor 1A): PMID 27652271
- CNDP1 (carnosine dipeptidase 1): PMID 17942768, 21393041, 21573905
- CNDP2 (carnosine dipeptidase 2): PMID 21573905
- COL4A1 (collagen type IV alpha 1 chain): PMID 18682491, 27997345
- CTSD (cathepsin D): PMID 28468961
- DGKH (diacylglycerol kinase eta): PMID 20665664
- ELMO1 (engulfment and cell motility 1): PMID 17942768
- ENPEP (glutamyl aminopeptidase): PMID 28468961
- FBXW12 (F-box and WD repeat domain containing 12): PMID 36073553
- FN1 (fibronectin 1): PMID 24413998
- GAS6 (growth arrest specific 6): PMID 12644472
- INS (insulin): PMID 2143390, 7713310, 7987072
- KDR (kinase insert domain receptor): PMID 18630688
- LEPR (leptin receptor): PMID 28130181, 29988851, 36066211
- MDK (midkine): PMID 17607302
- MFN2 (mitofusin 2): PMID 27997345
- MIR145 (microRNA 145): PMID 24223694
- NOS3 (nitric oxide synthase 3): PMID 20042665
- PON1 (paraoxonase 1): PMID 26884296
- PPARG (peroxisome proliferator activated receptor gamma): PMID 28182703
- PRKCE (protein kinase C epsilon): PMID 20665664
- RELA (RELA proto-oncogene, NF-kB subunit): PMID 17900838
- SERPINE1 (serpin family E member 1): PMID 18682491
- SOD2 (superoxide dismutase 2): PMID 24819633
- TGFB1 (transforming growth factor beta 1): PMID 18682491, 19960420
- TGFBI (transforming growth factor beta induced): PMID 18682491
- TGFBR2 (transforming growth factor beta receptor 2): PMID 15496156
- TINAG (tubulointerstitial nephritis antigen): PMID 19634143
- TNFAIP1 (TNF alpha induced protein 1): PMID 20665664
- TXNIP (thioredoxin interacting protein): PMID 17582205
- VDAC1 (voltage dependent anion channel 1): PMID 19634143
- VDAC2 (voltage dependent anion channel 2): PMID 19634143
- VEGFA (vascular endothelial growth factor A): PMID 18630688
- YY1 (YY1 transcription factor): PMID 35445903

Therapeutic target genes (6):
- ALB (albumin): PMID 16380483
- AGT (angiotensinogen): PMID 17890855, 20383342
- ACE2 (angiotensin converting enzyme 2): PMID 12623933, 17600118, 20844835
- NFE2L2 (NFE2 like bZIP transcription factor 2): PMID 20103708
- KLK1 (kallikrein 1): PMID 19516248
- INS (insulin): PMID 2143390, 7713310, 7987072

Identifier: MESH:D003928
